Gene list: TG(22:2(13Z,16Z)/14:0/22:4(7Z,10Z,13Z,16Z))
Species: Homo sapiens
Database: Harmonizome dataset HMDB Metabolites of Enzymes
Link: http://www.hmdb.ca/metabolites/HMDB54342
Set type: metabolite
Association: protein-metabolite associations by manual literature curation
Measurement: association by literature curation

Genes (34):
APOA1 APOA4 APOA5 APOB APOC3 APOE CD36 CEL CES1 CETP CPT1A CPT1B CPT2 DGAT1 DGAT2 LIPA LIPC LIPE LIPF LIPG LPL MGLL MOGAT1 MOGAT2 MOGAT3
MTTP P4HB PLB1 PNLIP PNLIPRP1 PNLIPRP2 PNPLA3 PNPLA4 SLC27A1
